Transcription factor: AT5G08520 (part 1 of 2)
Species: Arabidopsis thaliana
Database: AGRIS AtRegNet

DAP-seq targets, PMID 27203113 (4128):
AT1G37120, AT4G02550, NF-YB8, LBD29, AT5G59050, AT2G45610, MYB48, SEP4, AT5G63060, ACS6, AT5G11070, AT5G05140, LHCB5, AT3G42656, AT1G43835, AT3G46650, NAC046, LECRKA4.2, bHLH121, AT5G35605, AT3G28770, MYB115, PRK, AT2G44730, AT4G01260,
AT2G02835, AT3G12977, AT4G37235, AT5G10110, AT1G03220, AT4G01130, AT2G42030, AT3G29800, IPT2, AT5G35870, AT1G10340, AT5G29029, RAP, AT3G49020, AT2G35220, LSH5, AT4G20810, AT1G12380, CPSF100, AT3G43520, RGXT3, SCPL45, CFM2, QRT1, HB26,
AT4G12600, AT1G50050, AT1G30540, AT2G28970, MIR156c, TH7, AT4G30020, AT1G79020, AT1G09060, AT4G15975, IP5PII, CRB, AT5G33070, AT5G08110, EBS1, AT2G22426, AT1G05140, AT4G10865, AT1G03320, AT3G12940, AT2G13422, AT1G22550, AT3G60110, AT5G28463, AT1G21780,
AT5G14110, MIR861, IMPA-2, AT5G66770, UBP16, FBA6, AT5G01300, APK, JMJ14, HFR1, GIK, AT4G04392, AT4G08090, AT5G06400, TBL43, XIJ, AT1G14688, MAP70-5, AT3G59730, AT4G05230, CKX6, AT5G63250, AT3G48550, AT5G34852, AT2G41150,
AT3G48640, AT3G51350, AT3G13500, AT3G50540, AT2G37140, VEL1, AT1G36670, YLMG1-2, AT5G60680, AT1G14260, AT4G17740, AT1G61667, AT5G60142, ADF2, AT5G28250, AT4G01310, ANAC087, AT4G08160, MBD6, TOP1ALPHA, CYP706A7, AT5G49110, LHCB4.2, LCR30, HERK1,
AT4G23590, IOS1, AT5G61590, AtNug2, AT5G28240, HDA18, AT5G29560, AT4G32800, AT2G27060, SRF6, AT3G22470, AT5G56240, AT4G02655, AT2G16690, AT3G18760, AT5G51490, CIPK9, HB5, AT1G70780, AT3G42179, AT5G21222, AT2G03650, AT3G16120, MCM4, AT3G61389,
AT1G22250, OSB3, DCL4, AT2G16510, AT4G33130, AT2G06908, AT4G35725, AT2G34240, AT1G74470, PIP3, ATCSLA15, AT5G43740, PANK1, AT1G20720, AT4G06700, AT2G31670, LCR52, AT1G25275, AT1G26930, NPL41, AT5G66250, AT1G48095, ACBP1, SFP1, BAM1,
AT3G46920, PRP40A, AT1G65230, AT3G20270, AT4G26040, AT3G55960, AT2G14793, GRF7, AT2G40530, AT3G12880, AT1G51480, AT3G42806, AT4G08970, AT4G27340, PLPB, AT3G62725, AT3G13000, AT1G07850, APRL5, AT5G59840, SWEET8, RLP24, AT3G18430, TUB9, AT2G22790,
AT2G25390, AT1G74150, AT4G21880, AT1G64870, CLE7, AT5G29030, AT5G38940, AT2G35680, AT5G01110, GT13, PIL6, MIR156a, AT5G38610, AT5G19230, AT4G05470, AT1G69070, AT5G42190, AT5G05990, AT2G31035, AT3G11160, AT1G03590, AT2G16050, AT1G76230, AT5G64395, OTP81,
AT5G15340, AT1G06900, DIS2, HUB1, AT3G14981, GUS1, AT2G45220, AT5G52010, AT4G07939, FAS2, J11, AT4G26220, AT5G28927, AT2G11020, AT3G54925, AT2G22821, AT5G10950, HAB1, AT3G60760, CPN20, AT4G32330, AT5G27490, AT5G41401, AT1G75370, AT1G19230,
PCME, ATRER1C1, AT2G35170, AT1G06070, AT1G34100, IRE1A, AT1G62301, AT5G56200, UBP11, AT2G37220, MYB7, AT5G13440, RAV1, RPT4A, bZIP1, AT4G01330, AT5G37560, NDA2, smB, TPS10, AT5G64342, AT3G21460, AT5G10800, ASHH3, AT3G30390,
AT4G08780, AT1G68110, AT5G39533, VPS15, AT5G23430, AT5G46770, AT4G15270, KU70, AT2G19100, ATOEP16-2, ARR3, AT1G02740, AT1G49920, MLO9, PAB8, WRKY46, ATR, AT2G43740, bHLH38, AT3G08930, AT1G10717, AT4G36820, AT5G20225, AT5G37470, AT5G57400,
NTMC2T5.1, AT3G59300, SUC9, SEC1A, HR4, SKIP1, AT1G33760, AT1G42050, KELP, AT1G30390, HL, NRT1.1, FZL, MYB119, AT5G16650, AT3G25210, GSL03, AT4G21920, HB21, AT3G61947, CYCA1;1, AT1G02540, VFB3, AT1G75590, AT5G36930,
SBP1, AT4G26950, AT5G51580, MC8, CYCP4;3, AT5G25200, AT1G11860, ESC, GA20OX4, RLP51, AT4G06530, CSLG2, AT2G21430, POR, dNK, AT2G31820, AT3G49490, AT4G27450, AT2G34000, AT3G42680, AT1G80133, ATB' DELTA, MIPS1, AT4G06614, AT5G22090,
AT3G33118, AT5G47900, ABF1, AT3G55677, AT5G58330, AT4G28025, AT5G42223, SRF7, AT5G35510, RPA2, AT3G42645, DELTA-TIP, AT1G07220, FSD1, AT2G37900, INT4, HUB2, AT1G48290, MEMB11, NST-K1, ERL1, PDF1.4, STY46, RHF2A, FTSH12,
AT5G21110, AT5G08520, AT5G24890, CLE4, FBP, CAMBP25, AT5G33434, AT2G37585, AT1G75260, WIN1, AT4G39040, NIT4, AT3G24190, HAP8, AT3G46270, AT3G53330, PEPC1, MAP70-2, AT4G39690, AT2G32020, DER2.1, AT5G49710, AT1G18485, AT4G20450, AL6,
AT5G42220, EIF3C, AT1G78170, AT3G28480, AKR2B, AT1G77655, AT1G29480, AT5G44080, AT2G23020, AT5G32616, LHCB4.1, LIP2, UBP1, HB17, AT2G47150, A/N-InvA, AT3G61320, AT1G23050, AT1G28070, AT3G01345, AT4G09710, AGL23, BST1, AT2G42660, LEA,
AT5G45200, AT5G54585, AT4G37510, SUS1, AT4G12810, AT4G17486, AT5G65207, AT3G42810, HMG1, AT3G29792, AT1G33950, AT3G29736, AT4G17100, AT-HF, AT3G23480, TPS11, AT4G00305, AT4G07806, AT1G19660, AT5G17160, AT5G38400, AT5G45290, AT1G24733, AT3G19790, AT3G22800,
BBX17, AT5G13340, HTR11, AT5G49945, AT1G20735, AT5G28085, AT5G48370, AGO3, AT1G60075, UMAMIT11, AT3G26511, AT2G07788, AT4G01000, AT1G53860, AT4G17250, AT1G24095, MYB84, SUVH1, AT3G15770, AT5G24460, AT2G01330, AT4G04580, AT2G14500, AT4G25845, AT4G00780,
AT3G57470, AT4G01460, AT5G31668, CRK7, AT3G10120, YAB3, MES3, MYB37, BUG22, AT3G24260, AT5G23340, NF-YC5, BZIP53, GLYI7, AT2G11462, AT1G66300, ARABIDILLO-1, PFK2, LON3, MEE25, AT2G33630, AT4G18500, AT4G12410, MYB4, HEI10,
FTSH1, OFP9, AT1G68710, TDX, ESL1, AT5G61290, AT1G63640, PDF1.3, AT4G07810, AT5G49420, AT5G44490, ECR1, AT5G52890, AT2G27270, AT1G48210, GAPC1, AT1G31900, AS2, AT2G02103, F8H, NRPB1, AT1G18810, AT1G60900, AT2G32470, AT4G08053,
AT3G51325, AT1G52820, AT1G67120, AT3G59290, ASB1, AT2G15880, AT1G35830, CIPK25, AT2G13840, AT4G33120, AT1G23149, OFP3, GDH1, AT2G13480, AT5G51220, AT3G05390, SFP2, FRO1, GRP23, DHNAT1, GLTP3, AT5G62650, GGP3, AT1G77800, RPS17,
AT5G25265, AT4G05580, BTS, TT10, AT1G74680, AT1G09580, AT1G14240, SNL3, AT5G49770, MIR391, MYB92, SSR16, AT3G30250, AT3G55060, AT1G27270, SDC, AT5G16410, UGT72E3, ADF9, SPL12, BRL2, AT3G23620, AT3G24640, AT1G06560, RH36,
AT2G44060, TGA9, AT2G07590, AT3G56480, AT2G37035, AT1G78830, OXS3, AT1G66310, AT3G28040, SUR1, AT5G35930, ABCG1, AT5G60270, AT1G01225, ddf2, AT2G30115, AT4G04170, AT5G22840, AT3G33055, AT3G26730, AT3G45990, LACS1, EBS, AT1G49460, AT5G16350,
AT4G06654, AT2G25760, MLS, A/N-InvC, ASD1, UGT73D1, MIR852, ATG8E, HAI3, CA2, AT1G70010, AIL6, AT2G25200, AT1G69480, CAT6, AT3G09830, PUX2, AT2G07510, AT5G31314, AT5G53140, AT5G34870, STP1, GLDH, AT5G34945, ATX1,
AT1G51130, AGD15, AT2G47120, AT5G07215, AT1G63610, AT1G36220, AT3G12870, AT1G61740, AT3G01085, CYCA3;2, AT1G15930, AT4G03590, AT2G38510, AT5G44680, XTH4, MYB104, ALATS, ATB' ALPHA, AT3G42190, AT1G22120, AT3G49790, SCRL3, AT5G15280, AT4G03140, AT3G49830,
AT5G39770, CYP71, AT5G08400, FBA5, AT3G19240, AT3G59070, UGT85A1, MYB10, GSTU5, FT, AT4G04409, AT1G66450, AT2G10205, AT5G40490, AT2G07789, PIP2A, SWEETIE, AT3G63090, AT3G22183, AT5G56880, BUB3.2, AT2G22802, CAX1, AT3G42140, AT5G56040,
AT2G11410, AT3G07350, AT2G11320, AT3G26430, JRG21, AT5G27770, AT3G09990, AT2G05500, HMGS, AT4G01760, ATL9, MSS3, AT4G08262, AT2G35090, AT1G70000, AT1G01490, AT5G62960, ERD10, AT2G11010, AT3G61920, AT3G05150, ML4, AT4G16330, AT3G03080, AT5G56865,
AT3G42440, AT5G17500, AT1G69090, CHY1, AT5G66330, PDE334, MYB25, AT1G33785, AT4G13790, HEMC, AT3G62550, AT4G11300, CSTF77, AT2G22482, AT4G04440, AT5G60400, NAC060, AT1G13608, AT2G23390, AT1G03660, TAS1B, AT1G14755, AT3G30708, AT1G54860, CESA2,
AT5G44375, MEE69, AT5G49370, AT3G25290, AT1G60700, HOS1, HSFB2A, AT4G18970, PSBQ-2, NHO1, AAP8, FBS1, AT1G15010, P5CS1, LBD26, MIR169a, AT5G50340, AT3G24080, LOG2, AT1G56100, EPR1, ZIM, AT3G06868, AT3G26610, AT1G65010,
AT3G57160, MAP70-1, AT2G29340, AT3G43863, AT5G28495, AT1G60150, ARL1, AT1G59740, AT5G43560, HDT4, PLDALPHA1, SNRK2.1, RAD51B, GRP-3, AT2G12385, RTL1, PnsL1, PUM9, AT3G03440, KUP10, AT1G13448, AT3G62360, AT1G48400, AT4G14490, TOC159,
AT5G25752, AT3G29010, AT1G27020, AT5G49320, MYB109, AT5G66370, AT4G34215, AT1G02380, AT3G49060, p24beta2, AT2G10030, AT5G17650, TWN2, MOS7, ACHT5, NTT, IAA32, AT1G13630, AT1G17930, SGS3, AT1G62780, AT3G43575, ALPHA-SNAP1, AT5G44306, AT3G21481,
AT3G29156, AT1G60310, AT4G03063, NBS1, SEN1, AT4G06537, MUG7, AT5G65560, AT5G36100, NF-YB1, NF-YC1, AT1G42698, MPK7, NAC067, AT2G22335, AT1G51040, AT2G37520, HB40, CID7, AT4G12090, AT5G61990, AT1G78060, AT3G09250, AT5G28260, ARL,
AT4G39580, SOT16, AT3G33130, KAB1, AT3G17570, AT1G63105, AT5G10340, PDH-E1 ALPHA, AT2G04047, AT4G01400, AT5G37381, ALDH11A3, AT2G32500, CYP71B3, AT5G13485, AT5G46080, AT3G45190, AT2G32550, AT5G43520, AT1G61590, AT1G78995, PSAL, DHS2, PDV1, DOT3,
ATPMEPCRB, ALY3, MEF19, AT4G38020, ECI1, AT4G03420, NAC028, FHL, AT5G39010, KAT5, SmD3, AT1G08890, UGT88A1, AT1G35614, AT4G19530, AT4G24060, AT4G30910, AT2G32291, NAC090, AT2G10610, GC2, AT1G14686, AT2G19960, GUN1, SAP18,
AT5G21940, AT5G02160, RABA4E, AT1G62760, AT2G05330, GATA12, AT5G25840, CLE25, AT3G55240, AT5G28143, NAC047, AT1G43820, AT5G54880, ABCG8, AT5G04920, AT4G11310, AT5G28850, AHP2, AT1G10310, AT3G43546, AT1G68140, AT3G29075, AT5G64170, AT2G40510, AT5G11470,
AT3G61755, YUC2, PFN2, AT5G25000, TRFL1, AT3G59940, AT1G49475, AT4G14165, AT2G22420, ASA1, XRN3, AT4G11655, PAC1, OEP16-1, AT3G06330, AT4G00238, SKOR, PBP1, REN1, AT5G46720, AT2G30020, AT3G60150, ACX3, AT3G57280, AT4G13500,
PHYLLO, XXT5, AT1G08125, MEE12, ELP2, NAMT1, AAE5, AT3G33058, MEO, PEX7, HCS2, AT5G02021, PRR5, AT3G47100, AT3G51250, NF-YB3, FtsHi1, AT2G39000, AT3G06435, MIR400, AT4G05582, AT3G44240, AT5G28916, AT3G29639, ARO4,
AT2G35410, AT2G14280, AT1G17030, AT1G36510, ANK, AT1G02870, EMB2771, AT5G28469, HD2C, AT1G54410, NEDD1, AT5G04860, AT2G38710, AT4G08151, AT2G04820, MBD13, RABG3d, AT4G11990, COP1, TPS8, AT5G35607, LCR56, AT2G06500, NSP1, AT3G13600,
AT4G10060, AT1G35220, PUP1, DOF2.4, AT5G13825, HST, AT1G27180, CALS1, UTR1, AT3G30705, ATCTH, HXK1, AT3G17520, AT3G07270, AT3G62422, AT5G44040, AT3G43652, UNE4, DJ1C, AT5G39080, AT4G03835, ACL5, MES11, GALS3, AT2G36325,
AT3G30813, RAP2.7, CUL3B, AT5G20160, AT4G30690, AT1G35870, AT5G66590, ATML1, AT4G10870, PFA-DSP1, AT1G72350, AT1G10150, AT2G46360, AT4G32960, GSL09, AT5G15710, AT3G21010, PAT2, AT3G44690, AT4G16165, AT3G55550, AT2G42960, AFR, CID9, AT2G37480,
CYCD4;2, CAO, AT3G44800, AT1G30350, AT1G38430, AT3G29080, AT3G52120, ACR4, AT3G11780, AT1G38140, AT1G24480, AT1G52140, AT3G15530, LARP6c, AT2G11390, AT5G35860, AT3G01430, AT2G19090, AT3G43583, AT5G58412, AT5G16550, FLA7, TBL36, PSBX, AT2G22660,
MIR781a, AT4G04680, AT2G05600, AT1G76770, AT3G05160, AT5G14460, NPSN13, PAP9, RTFL21, AT2G05645, AT1G50380, IAA1, AT2G02050, AT1G57775, AT1G67700, AT2G10980, AT3G59000, DEG15, UEV1D-4, CIPK13, AT5G07685, PSD2, AT2G47560, AT5G02520, GSTU10,
AT3G51750, emb1138, AT1G67590, AT2G27830, AT1G20300, MIR865, AT5G22590, AT1G35735, AT1G71350, AT5G49120, AT5G55970, APK4, 4CL8, ENODL13, LCR21, EDA16, AT3G42115, AT1G35990, AT4G10470, AT4G00980, AT5G42203, AT4G22750, AT1G20691, NUDT7, SVB,
LON1, ROC7, AT3G19895, GSTU19, AT4G16105, AT3G07260, AT3G43826, GPAT1, GRF11, AT1G69160, AT3G25840, STIPL1, AT3G47160, AT1G62290, AT4G24420, AT3G62930, CAF1, AT5G34833, AT5G37440, AT1G30475, AT1G78910, AT2G16880, AT4G28230, PPC2, ATI2,
AT2G13270, AT1G50950, AT3G43900, AT5G35680, AT1G79520, AT2G42140, AT3G44270, AT5G41980, AT2G19200, AT2G25964, AT1G35535, AT3G28295, AT4G03305, AT5G32436, AT3G27610, MIR159b, AT5G11560, AT1G14205, AT5G33257, TPL, AT4G00985, AT4G07943, AT1G30150, AT4G17420, ORC3,
AT1G14940, AGL95, AT2G09820, RHA1B, BGLU16, AT5G03310, AT2G46600, IAA2, AT5G13475, AT4G06716, MAM1, GBF2, AK-HSDH II, AT1G66220, AT3G07030, NAC089, AGF2, MEF21, AT2G17060, AT1G32172, AT4G06557, AT2G14950, Hsp70b, AT5G03545, AT3G60210,
AT1G36942, ATMAK3, AT2G15029, AT1G17510, AT2G30230, AT3G30582, SHM2, AT2G03100, AT1G29650, GXM3, AT5G64552, AT1G12440, AT1G65760, GPAT6, TZP, AT4G11750, AT3G43357, AT2G37478, AT3G13270, AT3G30716, MYB3, AT1G36185, SCRL20, AT2G13150, EXPA23,
AT2G37750, AT5G35526, HXK2, ENODL18, LysoPL2, APG8H, AT5G42360, AT5G20170, RKD1, AT2G36580, AT1G51120, SNG1, VPS20.1, AT1G26800, AT1G15790, PSAD-1, SOUL-1, AT4G08790, AT3G50340, AT1G27930, ALPHA-SNAP2, AT2G12470, RTE1, HSP60, SRC2,
AT2G09838, AT3G44960, AT5G61560, AT1G61320, AT4G02090, NRT1.8, EHD1, AT5G24735, AT4G03728, AT5MAT, AT3G26720, AT1G52610, AT3G13350, MLP329, AT5G40460, AT2G43371, AT1G47320, AT3G27968, AT2G15740, AT3G04184, PIRL4, PP2-A12, AT1G32290, SCPL12, HB51,
AT5G17795, AT5G50115, AT2G11851, PAP3, RSH3, MAP70-4, CPK22, AGL31, AT5G56100, AT2G07290, AT5G39493, PKS1, AT1G19396, ABCB4, AGP30, AT3G47070, AT2G04790, AT1G35770, AT2G33845, C4H, AT4G05620, AT2G07704, CID6, AT4G27700, AT4G24973,
AT1G29240, ALIS1, REP, AT5G23903, LCR44, mtACP2, AT1G30814, Phox1, AT5G42280, AT3G09032, FAC19, RVE1, AT1G26815, AT4G25692, AT2G14600, AT4G30010, EMB2777, Tic22-IV, AT2G05310, GALK, MP, PIP, BBX18, TGA7, AT3G63070,
AT3G30170, MYB27, AT5G22490, AT4G31000, PHYC, CSLA14, AT3G19663, AT4G06710, AT5G49000, AT5G01015, AT1G69790, IAA13, AT4G16915, AT3G26782, AT1G49170, AT4G13230, AT2G16380, AT1G10586, RFR1, LDA, TGA1, AT4G05071, AT4G32475, AT3G15180, PEX19-2,
CML30, AT4G13060, AT5G52780, AT4G18950, AT3G44080, AT2G09850, CRR7, AT5G44410, NRAMP6, PEN2, AT5G62998, AT5G03580, AT3G26486, AT2G14550, RAP2.10, SAC3B, AT4G15980, AT2G06840, BGLU21, NSH5, AT5G30420, ATRER1A, GBF1, RBOHD, AT3G51390,
ALDH2B7, GSTU21, AT3G28540, AT5G65370, AT4G15630, AT4G23730, AT1G63840, AT1G69570, AT2G19150, AT1G48460, AT1G77145, RD21A, PRX52, AT3G22210, AT1G36140, AT3G29755, AT3G44713, SMG7, AT1G19000, BCAT-2, DML2, AGL12, AT3G42796, AT2G01400, AT5G43100,
AT1G31100, AT2G10970, AT1G03280, AT5G60140, UTR6, AT1G60913, CSLB04, PGAZAT, BMY3, EMB3012, PSRP5, AT5G59100, AT5G18940, AT4G39050, HMGB5, RBCS2B, AT4G05594, AT1G56390, HCAR, scpl40, CRK, CCC1, IQD3, EIL1, AT2G04900,
AT3G29140, PUM19, MYB51, SIK1, AT5G53635, AT5G66940, UBC23, AT1G77230, TES, MIR319b, DWF4, AT5G11027, AT2G17830, MEE56, AT5G19480, AT5G11490, AT2G34800, AT3G42050, AT3G13740, AT3G43310, AT5G44255, AT1G28350, AT2G17810, AT5G37478, AT4G11290,
AT5G35555, AT3G27870, AT4G39675, MPK6, HAC4, AT1G60070, UMAMIT19, AT5G38950, AT2G37700, BSM, XIF, AT1G05730, AT1G72640, ADAP, RR24, AT5G41770, WTF1, AT5G37740, MAPKKK13, AT1G06515, AT3G04721, AT2G07880, AT3G45410, AT3G31930, AT5G06560,
AT3G52100, DDL, AT1G36925, ACS8, TOZ, AT4G30170, GATA3, AT2G24545, AT4G05585, AT1G32860, AT4G19420, AT4G31620, AT3G08505, VCL1, CYP71B6, AT1G68400, TRP1, AT3G42380, TOPP4, HB30, AT5G53905, DRS1, AT2G16225, AT3G48830, HMA1,
AT1G19720, TOC1, AT5G45520, AT1G54440, AT4G25020, MEKK1, AT3G30685, PRA1.C, MIR405a, AT3G53550, AT3G50040, AT1G10820, AT3G13430, RABH1c, AT3G43240, SESA4, DIN11, AT5G36900, AT4G24974, DCI1, AT5G35076, AT2G12870, AT1G58590, GAD5, AT2G33830,
MIR157a, BUB3.1, AT2G35140, AT5G35240, AT4G04408, ARI4, AT5G45730, AT4G31330, AT2G16710, GA3OX3, DIP2, PUM24, HHP3, AT4G30240, AT1G09195, CDF2, CINV2, ABCG21, AT2G07110, LHCA3, AT3G28450, AT1G36095, AT3G59350, AT2G40360, AT1G65200,
AT1G13650, MIRO3, mtLPD1, AT5G63135, AT4G08056, AT3G19615, CYP94C1, AT4G19820, AT2G32280, AT1G36675, LUH, AT3G15450, CAC1, AT1G52990, AT1G66290, AT2G34315, AT2G26450, AT1G61470, SIP2, XRCC2, AT-IE, AT3G32180, bZIP7, TTN7, AT1G26160,
WDR5b, AT1G07985, AT1G19340, FUT11, CYP96A15, EDA3, MAP65-5, AT1G07135, PSRP4, AT2G27315, NHD1, AT3G60290, AT4G09440, MST1, AT1G53780, RL2, AT2G28400, AT4G34760, AT4G16410, AT5G18200, AT1G66360, AT1G53025, ACO3, CYP705A1, AT3G42450,
GAUT11, AT5G44000, AT4G14300, AT1G21370, HAI1, AT3G04020, AT4G30490, AT1G52130, MEE51, AT5G04600, TOM40, EMB2761, PSBR, AT1G49180, MGT5, AT1G64405, AT1G21500, AT2G26200, AT1G55650, AT1G57780, GATB, AT5G54215, AT1G12320, AtSPO22, AT2G01580,
AT5G23405, AT4G24550, AT5G47700, AT-HSFB2B, AT2G03750, AT1G32970, SOT18, AT2G05270, SPR1, AT3G30737, AT2G01510, AT3G16310, AT2G07400, AT3G15220, PLDDELTA, AT3G30345, AT4G35850, AT2G24760, OLEO3, AT4G22790, CDF1, AT2G36240, EXPA2, AT4G11730, AT3G45680,
AT5G35800, KNAT6, AT2G31080, AFP1, PIRL5, MYB19, ACT9, MUS81, AT4G19890, AT3G30393, AT5G51630, AT5G48657, AT3G29660, AT1G80630, AT3G42200, WAVH1, ARGAH1, AHL19, AT2G47570, DL1C, CAMS1, NADK2, AT3G42316, AT4G10910, PRE1,
AT3G50720, PP2-A11, CB5-D, AT1G33475, AT1G26170, CHL, AT5G52130, CLE5, SESA1, AT3G02750, AT4G24977, AT1G01170, AT1G71680, AT2G42955, AT4G19220, PUB38, AT1G23230, AT2G25687, AT4G03816, AT2G16019, AOP3, MGT9, AT1G32710, MYB47, AT3G16560,
AT4G29710, CIPK17, AT1G77650, BGLU17, ACHT4, WRKY38, ETR1, AT5G35775, AT3G09160, emb1211, AT4G19150, NYC1, AT2G07170, PMEPCRA, AT5G56700, AT3G59620, AT5G66675, AT3G42719, HSF4, AT1G32375, AT5G44585, AT1G53550, AT4G33110, CPR1, AT3G42710,
AT4G11860, AT1G17665, WTF9, AT4G14720, AT1G71695, DiT2.2, AT2G33360, AT3G33011, AT5G19050, RRTF1, SBP3, AT2G11910, SERK4, QQT1, AT4G08032, AT3G09375, AT3G49307, AT5G55690, AT4G11380, AGL104, AT1G44050, AtSec20, AT3G29060, AT1G47970, AT1G50040,
AT1G30925, AT2G36700, AT3G11000, AUR2, AT3G12775, AT3G29820, AT1G68526, AT5G54450, AT1G70100, AT5G11850, CSLB02, AT2G06906, AAE18, AT3G18300, SPL4, LTPG2, AT1G75490, AT5G32875, ftsh4, AT1G78890, AT1G58025, AT1G61430, STOMAGEN, DUF7, ACX4,
AT3G49450, AT1G53100, MYB76, AT5G16680, AT3G59630, AT5G32053, PIP5K1, CYP79F1, AT2G04750, AT4G02740, PLP6, AT3G22450, GPT1, AT5G17370, AT5G25310, AT5G67390, AT4G12130, AT4G04957, AT2G34185, AT5G08560, AT1G19397, AT3G52870, LTA3, AT1G49730, AT1G11960,
BGAL7, AT3G50990, AT2G34460, ABCF1, AT1G76110, ATS1, AT5G38290, AT1G54460, SK18, AT4G04404, MED19A, CSLB06, AT1G21580, AT2G26030, AT2G15410, FLP, ARF1, AT5G56350, AT5G26800, FLN1, AT2G09187, AT2G48000, CRR1, AT2G22880, AT5G28150,
AT4G38100, AT1G06420, AT1G77460, AT4G06548, AT4G06525, AT5G22720, AT4G02320, AT1G05310, AGL66, AT2G24880, ADL6, OCP3, AT2G33160, AT5G08480, AT3G27910, AT1G73710, AT3G22436, AT1G68500, AT4G31040, MIR397a, AT3G53402, AT1G79245, UBC28, AT4G16880, AT1G27213,
AT3G09310, SUFE2, AT1G47530, AT2G33300, AT5G20447, AT1G30320, AT5G65480, AT4G09420, GPX1, AT4G09070, PHO1;H1, AT3G07273, AT4G00600, KCO5, CER10, SAC51, AT1G05291, AT1G64561, AT5G02650, AT5G47020, PSBO1, RHA3B, FBR12, BZR1, HB31,
AT1G54380, AT4G03038, AT2G31850, AT3G14260, GRF6, AT5G27705, AT3G20790, AT1G64065, AT4G00130, AT5G53730, AT3G19035, GBF4, AT1G78420, AT2G42230, AT1G30690, AT5G55570, AT1G50080, PAL4, GRF2, AT2G03505, AT2G40116, AT5G43830, LPD1, OXS2, MYB68,
STY8, AGD5, AT4G35130, KOR2, AT5G28672, CYP707A2, AT2G20400, AT1G26450, AT1G17615, UBQ12, AT2G22030, SMC5, AT1G29220, FMO GS-OX3, AT2G13580, AT5G52880, PERK15, AT5G62770, ABCG42, PMD1, MPK17, AT1G69610, AT1G74830, KCS15, ATM2,
SCR, AT4G36230, AT5G51190, PDF2, AT2G04100, AT5G49600, AT3G07670, AT2G39210, AT2G15280, AT1G52600, AT3G27883, AT5G22080, NIP4;1, AT3G26490, AT5G48780, AT2G41130, AT3G29410, AT5G58100, ARGAH2, AT3G16780, AT2G24800, AT3G47510, AT1G20030, IPT5, AT1G09750,
AT3G30847, AT5G25290, D2HGDH, AT1G14518, AT1G21920, AT2G37510, AT2G38870, AT2G02840, AT1G63580, AT1G30780, VLN3, AAO2, AT1G36210, AT2G41670, AT1G59800, COL5, AT2G27720, AT3G62010, AT1G09130, AT2G16560, AT3G49950, CDF3, AT2G04580, AT5G54569, HUA1,
AT4G29890, AT3G43432, TBL12, NRT2.3, AGL46, AT4G22960, MLO15, AT2G24350, AT5G33410, AT3G29240, UMAMIT34, AT1G30720, XIA, AT3G53990, AT1G49650, LON2, AT4G14615, WRKY40, AT5G61970, 2-Cys Prx B, SCRL18, AT4G08910, RH1, TTN1, AT3G10840,
Tudor2, TRB2, AGL41, AT5G24570, EXLB1, ALDH3I1, PAS2, AT5G02000, AT5G34882, AT1G50630, AGL87, CRU3, AT1G06650, AT3G43722, TBL41, AT2G20650, AT1G33817, BBX28, AT2G46662, AT3G12835, GDAP1, AT1G36110, AT5G06440, AT1G71870, bZIP58,
AT4G04820, EMB3142, AT1G67865, AT5G38720, AT1G42960, NPQ4, AT5G28491, PSB28, AT5G15995, MAPKKK21, IQD14, AT1G69485, CRLK1, GPX4, AT1G36070, LHCB2.2, AT1G63550, AT5G35580, AT5G04680, AT4G26710, AT5G31804, AT5G24190, AT5G19190, AT1G51810, AT3G15570,
ICU2, AT3G58390, AT2G31220, AT3G44325, AT3G33157, AT4G34450, AT5G61490, NUDT21, AT4G17150, AT5G56050, AT1G02952, TCH4, GSL11, AT2G16940, UMAMIT41, ACP4, AT2G33930, AT1G55760, PGPS2, AT1G54750, SUVR4, DOT2, AT1G78450, AT5G62065, ROPGAP3,
NRAMP1, AT5G46910, AT5G66720, AT3G42780, RALFL5, CYP76C1, AT2G08986, AT5G52810, AT5G48970, MOT1, AATP1, AT1G34070, AT1G03920, MSRB3, GLL22, AT4G28960, AT3G58940, AT1G26580, FAO3, AT3G20360, AT3G57340, AT3G58210, AT1G55160, AT5G62340, MIR848
